PMC4342183-dddt-9-1103.pdf-33-ZNF121 ZNF121
Homo sapiens, Enrichr library Rummagene transcription factors

Study: PMC4342183
Set type: gene sets mined from supplementary tables of open-access papers
Resource: https://rummagene.com/

Genes (17):
- ZNF148 (zinc finger protein 148)
- ZNF180 (zinc finger protein 180)
- ZNF703 (zinc finger protein 703)
- ZNF557 (zinc finger protein 557)
- ZNF652 (zinc finger protein 652)
- ZNF711 (ZFX family zinc finger ZNF711)
- ZBTB18 (zinc finger and BTB domain containing 18)
- ZNF561 (zinc finger protein 561)
- ZNF426 (zinc finger protein 426)
- ZNF644 (zinc finger protein 644)
- ZNF35 (zinc finger protein 35)
- ZNF878 (zinc finger protein 878)
- ZNF25 (zinc finger protein 25)
- ZNF445 (zinc finger protein 445)
- ZNF558 (zinc finger protein 558)
- ZNF562 (zinc finger protein 562)
- ZNF266 (zinc finger protein 266)
